Disease: acquired angioedema
Species: Xenopus tropicalis
Database: Alliance of Genome Resources disease annotations
Description: An angioedema that is characterized by an acquired deficiency of (C1-INH) caused by either consumption or inactivation.
Identifier: DOID:0080941
Synonyms: AEACEI; angioedema induced by ACE inhibitors
Parent terms: is a angioedema
Evidence codes: IEA electronic annotation

Associated genes (4):
- f2 (coagulation factor II, thrombin): marker via orthology, IEA based on F2 (Hsa)
- f7 (coagulation factor 7 (serum prothrombin conversion accelerator)): marker via orthology, IEA based on F7 (Hsa)
- f12 (coagulation factor 12 (Hageman factor)): marker via orthology, IEA based on F12 (Hsa)
- xpnpep2 (X-prolyl aminopeptidase (aminopeptidase P) 2, membrane-bound): implicated via orthology, IEA based on XPNPEP2 (Hsa)
